Organism: Mus musculus
Source: Enrichr library MGI Mammalian Phenotype 2017
Set type: genes associated with a phenotype

Genes (9):
Pdpk1, Tbx1, Rdh10, Ovol2, Aldh1a2, Foxi3, Chrd, Otx2, Elp1

Set: MP:0003874 absent pharyngeal arches
